Shewanella putrefaciens CN-32: curated Gene Ontology annotations
Source: UniProt-GOA
Evidence codes: IDA direct assay; ISS sequence or structural similarity

glycerol metabolic process (biological process, GO:0006071)
- glpK (Glycerol kinase): involved in, ISS

peptide catabolic process (biological process, GO:0043171)
- dpp11 (Asp/Glu-specific dipeptidyl-peptidase): involved in, IDA PMID:23246913

bacterial microcompartment (cellular component, GO:0031469)
- pduL (Phosphate propanoyltransferase): located in, ISS

dipeptidyl-peptidase activity (molecular function, GO:0008239)
- dpp11: enables, IDA PMID:23246913

glycerol kinase activity (molecular function, GO:0004370)
- glpK: enables, ISS

protein homodimerization activity (molecular function, GO:0042803)
- hemF (Oxygen-dependent coproporphyrinogen-III oxidase): enables, ISS

transaldolase activity (molecular function, GO:0004801)
- tal (Transaldolase): enables, ISS
